Disease: congenital diarrhea 5 with tufting enteropathy
Species: Danio rerio
Database: Alliance of Genome Resources disease annotations
Description: A congenital diarrhea characterized by intractable diarrhea of infancy with villous atrophy, absence of inflammation, and intestinal epithelial cell dysplasia manifesting as focal epithelial tufts in the duodenum and jejunum that has material basis in homozygous or compound heterozygous mutation in the EPCAM gene on chromosome 2p21.
Identifier: DOID:0060776
Synonyms: congenital diarrhoea 5 with tufting enteropathy; congenital familial intractable diarrhea with epithelial or epithelium abnormalities; congenital familial intractable diarrhoea with epithelial or epithelium abnormalities; congenital tufting enteropathy; CTE; DIAR5
Parent terms: is a autosomal recessive disease; is a congenital diarrhea; is a Malabsorption Syndromes; is a Infantile Diarrhea
Evidence codes: IEA electronic annotation

Associated genes (1):
- epcam (epithelial cell adhesion molecule): implicated via orthology, IEA based on EPCAM (Hsa), Epcam (Mmu)
